DENTATE GYRUS GRANULE CELL LAYER VOLUME
Homo sapiens, Enrichr library GWAS Catalog 2025

Set type: genes mapped to variants associated with a trait
Resource: https://www.ebi.ac.uk/gwas

Genes (11):
- ASTN2 (astrotactin 2)
- ABRAXAS2 (abraxas 2, BRISC complex subunit)
- FBXW8 (F-box and WD repeat domain containing 8)
- EEF1AKMT2 (EEF1A lysine methyltransferase 2)
- LEMD3 (LEM domain containing 3)
- TESC (tescalcin)
- WIF1 (Wnt inhibitory factor 1)
- HRK (harakiri, BCL2 interacting protein)
- FAM53B (family with sequence similarity 53 member B)
- RNFT2 (ring finger protein, transmembrane 2)
- MSRB3 (methionine sulfoxide reductase B3)
